# GCM2 (GCM transcription factor 2)

Organism: Homo sapiens
Source: ChEA3 tissue library, ovary
Content: genes co-expressed with the factor in samples of this tissue

Co-expressed genes (300):
AC103563.2 RP11-101E5.2 RP11-554D14.1 RP11-501H19.2 RBM22P5 GPR55 RP11-45M22.4 ACTG1P24 KRT18P2 TRIM80P DUSP26 TEX12 ST6GALNAC6 CDK9 CH17-12M21.1 RUFY4 HNRNPA3P7 RP13-254B10.1 CYP46A1 TSPOAP1 STX1B CTB-118P15.3 FCGR2C TBC1D3E MST1
CNBD2 TLDC2 RP11-667M19.5 EEF1DP2 SPRED3 ZNF90P3 OR6R2P CEP164 SHCBP1L TAL2 CD44 WNT2B TRAV22 LPGAT1 DLGAP2 AC027612.6 RAB5C KRT8P44 SHROOM1 GDI1 CSPG4P3Y CSPG4P4Y FIGLA HLA-DRB8 TMEM273
AC104131.1 ZDHHC22 MTCO3P24 ITFG2 GNB3 NECAB1 RP11-708L7.7 ANKH CTD-3116E22.6 DRD5 RP11-40A7.2 RP11-321E2.7 GOLGA8K RP11-144C15.1 PSMB3P2 RP11-548K12.6 RP11-9L18.2 WASH5P LSP1 GNA14 FHIP2B SLC9A7P1 AC010412.1 AC022405.1 PTGER3
AQP1 SYNE3 KRT26 AP000568.2 CDH23 HSPA8P6 RP11-443F16.1 NDUFA3P2 MTFMT ARMC3 GJA6P RAF1P1 LLNLR-304A6.2 GPR83 NEURL3 IGHVII-23-1 IHO1 BTNL9 FLCN OPN1LW CTD-2537I9.19 SIGLEC5 OLR1 OPN1MW2 AC008265.2
GJA1P1 PDCD1 RP5-1187M17.10 HTRA3 MFAP3 RP11-59H1.1 PI16 VN2R10P PABPN1L PHF12 GABRE SIGLEC18P AE000660.4 MIR9-1HG CTD-2666L21.2 RP4-614O4.11 PRDX2P1 SH3GL1P3 RPSAP67 MPPE1P1 TFEB LRRC74A SYTL4 GCSHP3 EFHC2
LPO PRDM5 HNRNPA1P63 HNRNPA3P12 BEND3P3 DPT SMAD4 LRRC32 PRADC1P1 PRND KLK4 SEMA6C KLHL8 RP11-823P9.3 NANOGP8 RPL12P9 NLRP12 CTBS RP11-665C16.9 CHRDL1 CADM3 VSTM2A RSPRY1 RAMP2 SNAI3
FBXL9P HNRNPA3P14 RP11-482L11.1 THBD ATXN7 RP11-118B18.3 BCR RP11-176H8.3 C3AR1 NANOGP5 ADAM12 ASPSCR1 CHRNA7 STKLD1 ARSI FCER1A RP11-490G8.1 RIMS3 GGTLC5P DEFA4 ZSCAN5B RP11-39E3.4 PARP11 RASA4B PDGFRB
C15orf62 NOS1 SORCS2 EIF1AY SCARA5 CHRNB1 CCDC144NL CLEC4GP1 ADORA3 SMPD3 CRY2 GABBR1 NOG DCLRE1C ANKRD17 OTULIN C21orf91 RP1 STIMATE-MUSTN1 TAS2R1 FGF16 KCTD9P1 FAM78B EEF1A1P39 CTD-2349B8.1
RPS12P20 AC073850.6 MEIS3P1 PRAC1 RP11-744K17.8 FAM90A25P RP11-632K20.6 GOLGA7B RP11-6J24.3 SEC24D FAM169BP INKA1 AC002400.1 UBR7 TIAM2 RRN3P1 PLA2G15 RP11-471L13.3 HNRNPA1P49 SLC35C1 TUBGCP3 ANKRD11 RP11-1H8.6 RP11-807E13.3 CHAD
HS3ST2 NOSTRIN LRRC43 NUMBL RP11-444E17.6 ATP13A3 IQCF3 AP000349.1 AP000349.2 DAPK2 NNAT ACKR1 TNXA AMER2 HEYL FYN CEP295NL FILIP1L ACP2 NEK10 OR2AG1 RP11-109P14.8 FAM166AP4 A3GALT2 PIGFP2
CTSD YBX1P6 ACP5 UBR4 FOXD1 GGTA1P OSBP MLANA PLXDC1 PLBD2 RP11-347C12.1 CTD-2319I12.10 DYRK1A NHS COL5A3 CDK5RAP3 LRRC15 RPL29P7 ADTRP FNDC1 TEK GJA4 RP11-872D17.8 NEDD8-MDP1 UBR5
SOX18 MGAT4C SAMD4A OSTCP6 RP11-15B24.3 FARS2 ANGPTL2 TRMU BMP2KL LRRC25 DOCK2 POPDC1 RAB28 AC004985.12 RP11-307N16.6 FXYD5 TEKTIP1 OR10AC1 RFX2 MARCHF2 FKBP15 MS4A7 TIPRL PAQR8 ZNF366
